Organism: Homo sapiens
Source: DisGeNET, all sources
Class: Disease or Syndrome

Score below 0.1, mostly text-mined (19):
DPP4, ACTB, AMELX, APCS, BCR, E2F2, MTOR, GRIN2A, MAP3K5, NDUFS4, PPARA, PTH, VIM, PDLIM7, CD163, PLAC8, LRRC4, MIR142, LOC108004545

Disease: Nasopharyngitis
UMLS: C0027441
